Curated Gene Ontology annotations of one organism
Evidence codes: ISS sequence or structural similarity

ribonucleoside triphosphate phosphatase activity (molecular function, GO:0017111)
- ORF1 (Genome polyprotein): enables, ISS

Organism: Manchester virus
